Curated gene-disease associations, DisGeNET
Organism: Homo sapiens
Each line gives the genes, then the name.

NAT8L -> N-ACETYLASPARTATE DEFICIENCY
DLD, CYB5R3 -> NADH cytochrome B5 reductase deficiency
FZD6 -> NAIL DISORDER, NONSYNDROMIC CONGENITAL, 10
PLCD1 -> NAIL DISORDER, NONSYNDROMIC CONGENITAL, 3
RSPO4 -> NAIL DISORDER, NONSYNDROMIC CONGENITAL, 4
MFRP -> NANOPHTHALMOS 2 (disorder)
TMEM98 -> NANOPHTHALMOS 4
MOG -> NARCOLEPSY 7
MST1R -> NASOPHARYNGEAL CARCINOMA, SUSCEPTIBILITY TO, 3
MPV17 -> NAVAJO NEUROHEPATOPATHY
LMOD3 -> NEMALINE MYOPATHY 10
MYPN -> NEMALINE MYOPATHY 11, AUTOSOMAL RECESSIVE
TNNT1 -> NEMALINE MYOPATHY 5
KLHL40 -> NEMALINE MYOPATHY 8
KLHL41 -> NEMALINE MYOPATHY 9
SLC26A1 -> NEPHROLITHIASIS, CALCIUM OXALATE
ZNF365 -> NEPHROLITHIASIS, URIC ACID, SUSCEPTIBILITY TO (finding)
TMEM67 -> NEPHRONOPHTHISIS 11
TTC21B -> NEPHRONOPHTHISIS 12
WDR19 -> NEPHRONOPHTHISIS 13
ZNF423 -> NEPHRONOPHTHISIS 14
CEP164 -> NEPHRONOPHTHISIS 15
ANKS6 -> NEPHRONOPHTHISIS 16
CEP83 -> NEPHRONOPHTHISIS 18
DCDC2 -> NEPHRONOPHTHISIS 19
MAPKBP1 -> NEPHRONOPHTHISIS 20
NPHP3 -> NEPHRONOPHTHISIS 3
NPHP4 -> NEPHRONOPHTHISIS 4
GLIS2 -> NEPHRONOPHTHISIS 7
NEK8 -> NEPHRONOPHTHISIS 9
XPNPEP3 -> NEPHRONOPHTHISIS-LIKE NEPHROPATHY 1
EMP2 -> NEPHROTIC SYNDROME, TYPE 10
NUP107 -> NEPHROTIC SYNDROME, TYPE 11
NUP93 -> NEPHROTIC SYNDROME, TYPE 12
NUP205 -> NEPHROTIC SYNDROME, TYPE 13
SGPL1 -> NEPHROTIC SYNDROME, TYPE 14
MAGI2 -> NEPHROTIC SYNDROME, TYPE 15
KANK2 -> NEPHROTIC SYNDROME, TYPE 16
NUP85 -> NEPHROTIC SYNDROME, TYPE 17
NUP133 -> NEPHROTIC SYNDROME, TYPE 18
